Organism: Homo sapiens
Source: ChEA3 tissue library, cervix
Content: genes co-expressed with the factor in samples of this tissue

Co-expressed genes (300):
ZBED4, PRKAB2, RBL2, MTMR4, NONOP2, IMPG1, SOS1, DYNC2H1, AC069282.6, TMEM123, FIGN, ANKIB1, ZBTB33, RALGPS2, APMAP, PPP1R3D, CTAGE4, AMOTL1, STRN, ATRN, CAPRIN2, PLEKHA8, RAD54B, LRRC1, FAM199X,
NOXRED1, ZBTB5, LAMC1, AC010733.5, FAM20B, CIBAR2, ANKRD27, TMEM131, AK3P3, CYTH3, ANKS6, ZBTB34, NAPEPLD, CTAGE15, TRIM44, DENND11, EGFR, LYPD6, CRKL, HOXD10, HSP90B1, ATP2B4, STRADA, IGIP, ZKSCAN8,
DDX42, MSL1, OGA, TMTC4, RIMS3, RBFOX2, NIPA1, GLIPR1L1, ACAD11, WWC2, SLC25A43, CHAD, MIB1, TDRD9, ABHD12, UACA, YEATS2, RBAK, ATG16L1, APP, CCNYL2, CMTM4, NFE2L3P1, PRSS16, MTND2P26,
ELK4, ASLP1, FOXJ2, CTAGE8, MYO6, ZNF700, RP11-814E24.3, RNF217, TMEM131L, SLC16A2, FOXD4L5, CRYBG3, CEP120, MET, STK38, KTN1, ELP1, ZNF132, ENTPD7, GALNT12, RP11-329J18.4, UBR5, JRKL, DEK, ZDHHC23,
CRYGS, NCOA3, FIGNL1, INSM2, PPFIBP1, IARS2, RNF169, PSG1, SACK1B, FHIP2A, PTPRA, EFCAB7, LRP6, MTCO2P15, RP11-678L1.1, ZBTB41, WWP1, KLHL12, TAS2R6P, APLP2, RP11-64D22.1, PDE6C, SUCO, METAP1D, BPNT2,
OSBP, NANP, SFXN3, RYK, TMEM245, CENPF, VPS54, RBM33, TEX15, C2CD2, ZNF12, PLPP6, OXCT2, SERTAD4, TEX56P, RP11-381E24.1, MTAPP2, NDFIP1, THEM5, SERTAD2, UBA5, PSG3, GPRIN1, GRIA1, LPGAT1,
GPSM2, RP5-875O13.7, PSG4, NFRKB, HS2ST1, MTATP6P15, EPB41L4B, WDR26, CDC50A, OSBPL3, PSG7, ERMP1, PSG9, RALGAPB, PPP1R21, TCERG1, TLCD4-RWDD3, AP000350.6, WDR44, RP11-601H16.1, ATP2C1, PURA, MTCL2, SLC68A2P, UNC5CL,
SYCE1, NINL, AC007386.3, ZNF248, FBXW11P1, TM9SF3, SAMD8, ZFP91, TAS2R5, LDB1, ZSCAN9, ZFP62, ENTPD6, SMAD3, PRKCI, GPRC6A, NEU3, MTERF2, PTPDC1, ARHGAP5, KRT81, ZMYM3, ASAP2, RAVER2, TMX2P1,
DYRK2, MAGOH2P, GBX1, AMIGO1, STK35, CDCA7, NEMP1, ANKRA2, RP6-191P20.3, AL590762.11, RP11-147L13.7, MPZL1, HEATR5B, TULP3, GUCA1B, CCP110, CTA-246H3.11, RP11-528A10.2, NTAN1P2, ZNF749, VOPP1, KRIT1, CKAP5, PIGN, SRSF11,
PON2, RFX6, MTERF3, NOP56P2, RP11-811I15.1, MAGI3, RP5-862P8.2, TBCEL, RCOR3, RP11-298A10.1, RP11-219A15.1, EXT2, WDR19, ZDHHC7, HEPHL1, NCBP2, STIMATE, IPPK, RTKN, VN1R81P, MYOF, FAM8A1, NRIP1, TCHHL1, XPNPEP1,
MTA3, MTCO1P15, CKMT1A, RP11-144O23.22, RP11-562I5.1, ATP5F1AP10, USP25, ARMC2, EXOC2, GYPE, PAIP2B, FUBP1, BRWD3, AMER1, TMEM87B, ZC3H11A, ABC14-864958H18.2, OR5P2, SPIN4, CKMT1B, C1QTNF3, DCAF8, ENDOD1, OR5P1P, CTAGE3P,
TAB3, SPATA46, MTR, KIF14, WTAPP1, NR2C1, EXD2, SOCS5, ADAT2, ARFGEF1, CH17-258A22.4, SPATA7, VN1R108P, NBPF8, MSANTD2, ANLN, CCK, RP11-562I5.2, PDIA4, CYB561D1, CEP290, CMTR1, RP11-266L9.3, SGK2, LRP4

Transcription factor: ZNF318 (zinc finger protein 318)
